Organism: Drosophila melanogaster
Source: Alliance of Genome Resources disease annotations
Evidence codes: IEA electronic annotation

Associated genes (1):
- para (paralytic): implicated via orthology, IEA based on SCN1A (Hsa)

Disease: familial hemiplegic migraine 3
A familial hemiplegic migraine that has material basis in heterozygous mutation in SCN1A on 2q24.3.
Identifier: DOID:0111183
Synonyms: familial hemiplegic migraine, type 3; FHM3; MHP3
Parent terms: is a familial hemiplegic migraine
